GO term: intracellular signal transduction
Species: Dictyostelium discoideum
Database: Gene Ontology annotations
Description: The process in which a signal is passed on to downstream components within the cell, which become activated themselves to further propagate the signal and finally trigger a change in the function or state of the cell.
Identifier: GO:0035556
Parent terms: is a signal transduction
Child terms with annotated genes: cell cycle checkpoint signaling (44); phosphorelay signal transduction system (23); osmosensory signaling pathway (4); intracellular receptor signaling pathway (1); endoplasmic reticulum unfolded protein response (28); stress-activated protein kinase signaling cascade (1); TOR signaling (8); mitochondria-nucleus signaling pathway (1); hippo signaling (1); signal transduction in response to DNA damage (26); phosphatidylinositol-mediated signaling (17); intracellular signaling cassette (159)
Aspect: biological process
Evidence codes: IBA biological aspect of ancestor; IDA direct assay; IEA electronic annotation; IMP mutant phenotype

Genes annotated directly (5):
- cblA-1 (EF-hand-like domain-containing protein): acts upstream of or within, IMP PMID:18840649
- cblA-2 (EF-hand-like domain-containing protein): acts upstream of or within, IMP PMID:18840649
- dpiA (protein phosphatase inhibitor 2): involved in, IDA PMID:17336445; IBA
- gskA (GSK family protein kinase): involved in, IMP (has input CHEBI:187127) PMID:20534815
- ptpC (phosphotyrosine phosphatase ptp3): involved in, IMP PMID:18305004

Genes annotated directly: involved in, IEA (25):
acaA, acgA, acrA, DDB_G0277115, DDB_G0279099, DDB_G0281643, DDB_G0292020, gbpC, gcA, gefQ, gxcA, gxcB, gxcCC, gxcDD, gxcE, gxcG, gxcM, gxcS, gxcT, kctd9, plc, roco8, sgcA, spg1, xacA

Genes annotated directly: involved in, IBA (54):
krsA ndrD pakE DDB_G0283821 lrrA mrkA DDB_G0293184 pkbA ndrC svkA dgkA DDB_G0268078 DDB_G0280133 DDB_G0272282 DDB_G0292350 dst4 pakF DDB_G0280717 fhkA DDB_G0280643 DDB_G0280557 pakH-2 erkA DDB_G0274613 cdc7
pakA pakH-1 ndrA erkB DDB_G0280855 glkA ndrB pakB pakD DDB_G0293276 mrkC DDB_G0286841 pdkB pkgA DDB_G0290859 dst2 dst1 krsB dst3 DDB_G0279831 mkkA pakC DDB_G0268656 DDB_G0278845 pdkA
pakG DDB_G0286465 fnkB DDB_G0288795

Further genes annotated to more specific terms (264):
rasX tor fhkC gacS gbpD gacC zizA irlB-1 DDB_G0293300 DDB_G0286479 gefF DDB_G0279263 p2xB DDB_G0279647 atr1 gacEE DDB_G0269744 gxcN alxA DDB_G0280527 DDB_G0287745 rad1 docB gefO pten
rab11A DDB_G0289853 gefN DDB_G0268034 DDB_G0285587 gpaF DDB_G0270150 irlD DDB_G0280437 dhkM DDB_G0284825 DDB_G0272999 gacQ dhkE gefG DDB_G0289571 docC p2xD rac1A dagA DDB_G0279223 p2xE rsmA pikA DDB_G0268216
gefAA gefW DDB_G0273339 DDB_G0291918 gacFF DDB_G0284731 rsmH qkgA-2 lst8 piaA hus1 gacF canA lkb1 iplA rasS rac1B DDB_G0273201 rasW gefY dhkH DDB_G0291275 DDB_G0270056 bub3 gefL
mekA gefD rsmG xacC gacY rasC dhkF dnapkcs racE DDB_G0287103 DDB_G0287725 DDB_G0288849 DDB_G0282025 DDB_G0275851 gflD DDB_G0281975 rgaA DDB_G0273727 ireA bzpL docA dhkG carA-2 gefC rabif
gefR rasB gefH DDB_G0275951 mad1 fhkD rsmB p2xC cpras1 yod1 adprt1A zizD DDB_G0283337 gefS carA-1 rapA gacT raptor pkaC gacZ rdiB zizC gacI rab21 dhkA
gefA rdiA rad9 dhkK mus81 pikH derl1 irlB-2 DDB_G0284387 rsmJ rcnA dotA DDB_G0288367 DDB_G0291842 DDB_G0279177 nek4 gacJJ qkgA-1 rasU pikF cbpJ gpaD DDB_G0285919 fhkE dhkD
gefBB gefV p2xA rasZ gacR rasD DDB_G0290947 dhkJ DDB_G0277051 mppB gefX pikG ifkC DDB_G0284251 gacE DDB_G0289807 DDB_G0274195 rasG DDB_G0277537 gefM gacL pikE DDB_G0284227 rdeA vmp1
DDB_G0281809 mps1 irlE rapB pikB gpbA DDB_G0273811 rad17 gefB gacU DDB_G0275381 pikC gefP DDB_G0283749 DDB_G0286539 DDB_G0270200 dhkI-1 DDB_G0276445 gacX rsmE-1 sepA DDB_G0279111 rsmF rapC DDB_G0270746
DDB_G0287757 rab11B rapgapB regA cut5 gpaA gefE mre11 cnbA dokA gefJ gacJ DDB_G0279597 DDB_G0280143 nhe1 gacH DDB_G0284139 DDB_G0284175 derl2 rsmD DDB_G0291133 gpaB DDB_G0293786 gacP gefK
irlF-2 dhkC pikD docD rsmK zizB rasV DDB_G0271806 bzpC rasY bub1 DDB_G0269934 rab4 DDB_G0280813 smg1 rheb irlC rsmE-2 dhkL DDB_G0289105 gefI ifkB cnbB racG DDB_G0270146
rab1A DDB_G0270160 racC DDB_G0268012 dhkB DDB_G0270932 irlF-1 DDB_G0291424 irlA fhkB DDB_G0289857 cnrF DDB_G0293170 wdr45l
